# nephric duct, metanephric portion

Organism: Mus musculus
Source: Alliance of Genome Resources curated wild-type expression
Aspect: anatomical structure

Genes expressed here (118):
- Unc5cl (unc-5 family C-terminal like): (TS17, RNA in situ)
- Cldn2 (claudin 2): (TS17, RNA in situ)
- Krt8 (keratin 8): (TS20, immunohistochemistry) PMID:31300484
- Ddx21 (DExD box helicase 21): (TS17, RNA in situ)
- Ano1 (anoctamin 1, calcium activated chloride channel): (TS17, RNA in situ)
- Pdgfra (platelet derived growth factor receptor, alpha polypeptide): (TS17, RNA in situ)
- Sall1 (spalt like transcription factor 1): (TS17, RNA in situ)
- Nfs1 (nitrogen fixation gene 1 (S. cerevisiae)): (TS17, RNA in situ)
- Dzip1 (DAZ interacting protein 1): (TS17, RNA in situ)
- Ccdc91 (coiled-coil domain containing 91): (TS17, RNA in situ)
- Lims1 (LIM and senescent cell antigen-like domains 1): (TS17, RNA in situ)
- Spint2 (serine protease inhibitor, Kunitz type 2): (TS20, RNA in situ); (TS17, RNA in situ)
- Nipsnap3b (nipsnap homolog 3B): (TS17, RNA in situ)
- Rps6ka6 (ribosomal protein S6 kinase A6): (TS17, RNA in situ)
- Col4a2 (collagen, type IV, alpha 2): (TS17, RNA in situ)
- Mfap2 (microfibrillar-associated protein 2): (TS17, RNA in situ)
- Dkk1 (dickkopf WNT signaling pathway inhibitor 1): (TS17, RNA in situ)
- Ctbp1 (C-terminal binding protein 1): (TS17, RNA in situ)
- Loxl1 (lysyl oxidase-like 1): (TS17, RNA in situ)
- Gopc (golgi associated PDZ and coiled-coil motif containing): (TS17, RNA in situ)
- Npnt (nephronectin): (TS20, RNA in situ)
- Tgfbr1 (transforming growth factor, beta receptor I): (TS17, RNA in situ)
- Cldn6 (claudin 6): (TS17, RNA in situ)
- Ptprz1 (protein tyrosine phosphatase receptor type Z, polypeptide 1): (TS17, RNA in situ)
- Col9a1 (collagen, type IX, alpha 1): (TS17, RNA in situ)
- Cbln4 (cerebellin 4 precursor protein): (TS17, RNA in situ)
- Fbp1 (fructose bisphosphatase 1): (TS17, RNA in situ)
- Arl1 (ADP-ribosylation factor-like 1): (TS17, RNA in situ)
- Col4a3 (collagen, type IV, alpha 3): (TS17, RNA in situ)
- Ctxn3 (cortexin 3): (TS17, RNA in situ)
- Wnt7b (WNT family member 7B): (TS20, RNA in situ)
- Kitl (kit ligand): (TS17, RNA in situ)
- Myo15b (myosin XVB): (TS17, RNA in situ)
- Adamts5 (ADAM metallopeptidase with thrombospondin type 1 motif 5): (TS17, RNA in situ)
- Pid1 (phosphotyrosine interaction domain containing 1): (TS17, RNA in situ)
- Mfap4 (microfibrillar-associated protein 4): (TS17, RNA in situ)
- Lamb1 (laminin B1): (TS20, RNA in situ); (TS17, RNA in situ)
- Tgfb1 (transforming growth factor, beta 1): (TS17, RT-PCR) PMID:35159350
- Fzd6 (frizzled class receptor 6): (TS19, RNA in situ) PMID:18364260
- Prickle2 (prickle planar cell polarity protein 2): (TS17, RNA in situ)
- Gata3 (GATA binding protein 3): (TS17, RNA in situ)
- Col13a1 (collagen, type XIII, alpha 1): (TS17, RNA in situ)
- Eno1 (enolase 1, alpha non-neuron): (TS17, RNA in situ)
- Wt1 (WT1 transcription factor): (TS17, RNA in situ) PMID:8117616
- Nphp1 (nephronophthisis 1 (juvenile) homolog (human)): (TS17, RNA in situ)
- Meg3 (maternally expressed 3): (TS17, RNA in situ)
- Entpd5 (ectonucleoside triphosphate diphosphohydrolase 5): (TS17, RNA in situ)
- Acox3 (acyl-Coenzyme A oxidase 3, pristanoyl): (TS17, RNA in situ)
- Foxp2 (forkhead box P2): (TS17, RNA in situ)
- Ndnf (neuron-derived neurotrophic factor): (TS17, RNA in situ)
- Ptp4a2 (protein tyrosine phosphatase 4a2): (TS17, RNA in situ)
- Pcyox1 (prenylcysteine oxidase 1): (TS17, RNA in situ)
- Paics (phosphoribosylaminoimidazole carboxylase, phosphoribosylaminoribosylaminoimidazole, succinocarboxamide synthetase): (TS17, RNA in situ)
- Tgfbi (transforming growth factor, beta induced): (TS17, RNA in situ)
- Cthrc1 (collagen triple helix repeat containing 1): (TS17, RNA in situ)
- Psmc2 (proteasome (prosome, macropain) 26S subunit, ATPase 2): (TS17, RNA in situ)
- Cdh6 (cadherin 6): (TS17, RNA in situ)
- Tmem100 (transmembrane protein 100): (TS17, RNA in situ)
- Kazn (kazrin, periplakin interacting protein): (TS17, RNA in situ)
- Cdh4 (cadherin 4): (TS17, RNA in situ)
- Reln (reelin): (TS17, RNA in situ)
- Riok2 (RIO kinase 2): (TS17, RNA in situ)
- Bgn (biglycan): (TS17, RNA in situ)
- Clp1 (CLP1, cleavage and polyadenylation factor I subunit): (TS17, RNA in situ)
- Hapln1 (hyaluronan and proteoglycan link protein 1): (TS17, RNA in situ)
- Srrd (SRR1 domain containing): (TS17, RNA in situ)
- Gja1 (gap junction protein, alpha 1): (TS20, RNA in situ)
- Emx2 (empty spiracles homeobox 2): (TS17, RNA in situ)
- Max (Max protein): (TS17, RNA in situ)
- Mtap (methylthioadenosine phosphorylase): (TS17, RNA in situ)
- Prdm5 (PR domain containing 5): (TS17, RNA in situ)
- Col14a1 (collagen, type XIV, alpha 1): (TS17, RNA in situ)
- Ret (ret proto-oncogene): (TS19, knock-in reporter) PMID:31300484; (TS20, knock-in reporter) PMID:31300484; 1 more
- Col18a1 (collagen, type XVIII, alpha 1): (TS20, RNA in situ)
- Mak16 (MAK16 homolog): (TS17, RNA in situ)
- Plet1 (placenta expressed transcript 1): (TS17, RNA in situ)
- Psd2 (pleckstrin and Sec7 domain containing 2): (TS17, RNA in situ)
- Cdkn2d (cyclin dependent kinase inhibitor 2D): (TS17, RT-PCR) PMID:35159350
- Cdkn1a (cyclin dependent kinase inhibitor 1A): (TS17, RT-PCR) PMID:35159350
- Mmp9 (matrix metallopeptidase 9): (TS17, RT-PCR) PMID:35159350
- Rhoa (ras homolog family member A): (TS17, RNA in situ)
- Fyttd1 (forty-two-three domain containing 1): (TS17, RNA in situ)
- Cdkn2a (cyclin dependent kinase inhibitor 2A): (TS17, RT-PCR) PMID:35159350; (TS17, immunohistochemistry) PMID:35159350
- Pcdh19 (protocadherin 19): (TS17, RNA in situ)
- Gng2 (guanine nucleotide binding protein (G protein), gamma 2): (TS17, RNA in situ)
- Shh (sonic hedgehog signaling molecule): (TS20, RNA in situ)
- Vegfa (vascular endothelial growth factor A): (TS17, RT-PCR) PMID:35159350
- Il6 (interleukin 6): (TS17, RT-PCR) PMID:35159350
- Ywhab (tyrosine 3-monooxygenase/tryptophan 5-monooxygenase activation protein, beta polypeptide): (TS17, RNA in situ)
- Svopl (SV2 related protein homolog (rat)-like): (TS17, RNA in situ)
- Wfdc2 (WAP four-disulfide core domain 2): (TS17, RNA in situ)
- Pdgfa (platelet derived growth factor, alpha): (TS17, RNA in situ)
- Igf1 (insulin-like growth factor 1): (TS17, RNA in situ)
- Lama1 (laminin, alpha 1): (TS17, RNA in situ)
- Sae1 (SUMO1 activating enzyme subunit 1): (TS17, RNA in situ)
- Ctc1 (CTS telomere maintenance complex component 1): (TS17, RNA in situ)
- Meis1 (Meis homeobox 1): (TS17, RNA in situ)
- Greb1 (gene regulated by estrogen in breast cancer protein): (TS17, RNA in situ)
- Nckap1l (NCK associated protein 1 like): (TS17, RNA in situ)
- Enpep (glutamyl aminopeptidase): (TS17, RNA in situ)
- Ide (insulin degrading enzyme): (TS17, RNA in situ)
- Arl2bp (ADP-ribosylation factor-like 2 binding protein): (TS17, RNA in situ)
- Pepd (peptidase D): (TS17, RNA in situ)
- Lhx1 (LIM homeobox protein 1): (TS17, RNA in situ)
- Prc1 (protein regulator of cytokinesis 1): (TS17, RNA in situ)
- Sema5a (sema domain, seven thrombospondin repeats (type 1 and type 1-like), transmembrane domain (TM) and short cytoplasmic domain, (semaphorin) 5A): (TS17, RNA in situ)
- Rgs5 (regulator of G-protein signaling 5): (TS17, RNA in situ)
- Mfap3 (microfibrillar-associated protein 3): (TS17, RNA in situ)
- Pcnt (pericentrin (kendrin)): (TS17, RNA in situ)
- Tcn2 (transcobalamin 2): (TS17, RNA in situ)
- Mtch2 (mitochondrial carrier 2): (TS17, RNA in situ)
- Zfp623 (zinc finger protein 623): (TS17, RNA in situ)
- Usp39 (ubiquitin specific peptidase 39): (TS17, RNA in situ)
- Usp9x (ubiquitin specific peptidase 9, X chromosome): (TS17, RNA in situ)
- Kit (Kit proto-oncogene receptor tyrosine kinase): (TS17, RNA in situ)
- Rad23b (RAD23 homolog B, nucleotide excision repair protein): (TS17, RNA in situ)
- Bmp7 (bone morphogenetic protein 7): (TS17, RNA in situ)
- Cd83 (CD83 antigen): (TS17, RNA in situ)

Identifier: EMAPA:27599
Parent terms: part of nephric duct; part of urinary system
